GO term: cap-dependent translational initiation
Species: Danio rerio
Database: Gene Ontology annotations
Description: The process where the cap structure, composed of a 7- methylguanosine (m7G) group and associated cap-binding proteins, located at the 5' end of an mRNA molecule, which serves as a molecular tag that marks the spot where the 40S ribosomal subunit, is recruited and will then scan in a 5' to 3' direction until an AUG codon is encountered in an appropriate sequence context to initiate mRNA translation.
Identifier: GO:0002191
Parent terms: is a cytoplasmic translational initiation
Aspect: biological process
Evidence codes: IEA electronic annotation; ISS sequence or structural similarity

Genes annotated directly (1):
- eif3d (eukaryotic translation initiation factor 3, subunit D): involved in, ISS; IEA
